vegetative growth: increased rate (acetic acid)
Saccharomyces cerevisiae S288C, Saccharomyces Genome Database phenotype annotations

Parent terms: is a vegetative growth: increased rate

Genes whose perturbation gives this phenotype (2):
- JJJ1 (Jjj1p): null, classical genetics PMID:27067354
- RAS2 (Ras family GTPase RAS2): null, classical genetics, increased growth advantage relative to wt in MM4 medium supplemented with acetic acid, resulting fro PMID:39065219
